# Thylakoid

Organism: Homo sapiens
Source: Enrichr library Jensen COMPARTMENTS
Set type: proteins located in a subcellular compartment
Resource: http://compartments.jensenlab.org/

Genes (297):
ABCA1 ACKR5 ACTA2 ADAMTS2 AGPAT3 AGPAT4 AGPAT5 AIP AK9 AKR1C3 AKTIP ALB ALDH18A1 ANGPTL6 AP2B1 AP4M1 APC2 APEH APEX1 ARHGEF4 ARPP21 ATP11A ATP12A ATP23 ATP4A
ATP5F1E ATP5IF1 ATP7A AVPR2 BAG6 BFSP2 BLID BLVRB BMPR2 BPHL C1orf210 C3orf18 CA1 CA2 CA5A CA6 CA7 CACNA1A CACNB3 CACNB4 CALM1 CALM2 CALM3 CALU CARS1
CAT CBX8 CDC5L CDIP1 CDIPT CDSN CDV3 CEP170 CGA CHRDL2 CLCN2 CLPP CLPS CNTN3 COL2A1 COPA COPRS CPA1 CPA2 CPE CPEB1 CPOX CRHR1 CRYZ CSNK1G3
CTU1 CYB561 CYCS CYP24A1 CYP26A1 CYP2C18 DDX5 DECR1 DEGS1 DET1 DHRS2 DHX9 DNPH1 DRAM2 DRAP1 EFS EPHA2 EPHB2 EPX ETHE1 F2 FAAH FADS2 FBP1 FBP2
FDFT1 FDPS FDX1 FDXR FECH FES FKBP2 FLT1 GAPDH GDPGP1 GFM2 GHRL GLUL GNAL GPR152 GPX5 GSR H19 H2AZ1 HCFC1 HSP90AA1 HSPA4 HSPA6 HSPB8 HSPD1
HTRA1 IMPACT INF2 ITGA2 KIFBP KLHL27 KRT23 KRT33A KRT86 LGALS3BP LLGL1 LMOD1 LOX LPO LRP5 LRRC25 LSM4 LY6K LYZ LZTR1 MAPT ME1 ME3 MED4 MESD
MFSD11 MGAM MIDN MN1 MOSPD3 MT-CO3 MT-CYB MT-TD MT-TE MT-TG MT-TK MT-TM MT-TV MYBPH NAA38 NAB1 NABP1 NADK2 NETO2 NFU1 NFYB NFYC NLRP3 NME1-NME2 NOC2L
OMA1 OTOR OVGP1 OXA1L PAF1 PC PDCD6IP PDCL2 PDF PECR PERP PES1 PGAP3 PGP PHIP PIN1 PNLIP PNMA6B PNPT1 PPCS PPIG PPIH PPOX PPP1R14A PPP1R14C
PPP4R3B PRDM10 PRDX5 PRDX6 PRODH PSCA PSD3 PSD4 PSEN1 PSG1 PSG2 PTCHD3 PTGDR PXT1 PYCR1 R3HCC1L RABGGTB RANGRF RBFA RBSN RETSAT REXO1L1P RFX6 RHO RNH1
RNPEP RPE RPL22 RPS14 RPS18 RPS19 RUNX1T1 SAMHD1 SCD SCGB1D4 SCX SERPINA1 SH3TC2 SHMT1 SLC12A2 SLC16A8 SLC25A5 SLC26A2 SLC27A1 SLC35B2 SLC38A5 SLC39A5 SLCO2A1 SMAD4 SMPX
SNAI2 SNRNP40 SNTG2 SP100 SPATS1 SPIN3 SPMAP2 SPTA1 SPX SRA1 SRI SRP54 SRRM2 STAG1 STOM SYMPK TAB1 TAB2 TACSTD2 TCF15 TERC TGM1 TGM2 TGM3 TGM4
TMF1 TNFRSF11A TP53INP1 TP63 TPO TRIT1 TRNT1 TRO TSPO TTK TXN TYRP1 UNK UQCRFS1 VKORC1 WDFY2 WDTC1 XK XPNPEP1 YJU2B YME1L1 ZNF77
